microRNA set: B4GALT5
Species: Homo sapiens
Database: miEAA, NPInter mature

microRNAs (29):
hsa-miR-193a-3p, hsa-miR-30e-3p, hsa-miR-551b-3p, hsa-miR-30d-3p, hsa-miR-10a-3p, hsa-miR-137-3p, hsa-miR-380-3p, hsa-miR-329-3p, hsa-miR-30b-3p, hsa-miR-4302, hsa-miR-3164, hsa-miR-205-5p, hsa-miR-30a-3p, hsa-miR-660-5p, hsa-miR-502-3p, hsa-miR-3182, hsa-miR-362-3p, hsa-miR-501-3p, hsa-miR-3163, hsa-miR-297, hsa-miR-448, hsa-miR-1257, hsa-miR-30c-1-3p, hsa-miR-367-3p, hsa-miR-196a-3p,
hsa-miR-891a-5p, hsa-miR-3175, hsa-miR-767-3p, hsa-miR-503-3p
